Organism: Mus musculus
Source: Mouse Genome Informatics, Mammalian Phenotype annotations of single-gene genotypes

Genes whose perturbation gives this phenotype (87):
- Arhgef1 (Rho guanine nucleotide exchange factor 1): Arhgef1<tm1Kdf>/Arhgef1<tm1Kdf> PMID:11526402
- Arhgef6 (Rac/Cdc42 guanine nucleotide exchange factor 6): Arhgef6<tm1Kdf>/Arhgef6<tm1Kdf> PMID:18378701
- Bcl10 (B cell leukemia/lymphoma 10): Bcl10<tm1Mak>/Bcl10<tm1Mak> PMID:11163238; Bcl10<tm1Swm>/Bcl10<tm1Swm> PMID:12910267
- Bcl2 (B cell leukemia/lymphoma 2): Bcl2<tm1Lbox>/Bcl2<tm1Lbox> PMID:16982684
- Bcl3 (B cell leukemia/lymphoma 3): Bcl3<tm1Sbn>/Bcl3<tm1Sbn> PMID:24244019
- Bcl6 (B cell leukemia/lymphoma 6): Bcl6<tm2Rdf>/Bcl6<tm2Rdf> PMID:9171827
- Blnk (B cell linker): Blnk<tm1Achn>/Blnk<+> PMID:12618482; Blnk<tm1Kplm>/Blnk<tm1Kplm> PMID:10700474
- Btk (Bruton agammaglobulinemia tyrosine kinase): Btk<tm1Wk>/Btk<tm1Wk> PMID:9088978; Btk<xid>/Y PMID:805203; Btk<xid>/Btk<xid> PMID:805203; 1 more
- Card11 (caspase recruitment domain family, member 11): Card11<tm1Pngr>/Card11<tm1Pngr> PMID:12818158; Card11<tm1Vmd>/Card11<tm1Vmd> PMID:12867037; Card11<tm1Vmd>/Card11<+> PMID:12867037; 2 more
- Ccnd3 (cyclin D3): Ccnd3<tm1Pisc>/Ccnd3<tm1Pisc> PMID:23079656; Ccnd3<tm1.1(Ccnd2)Iaai>/Ccnd3<tm1.1(Ccnd2)Iaai> PMID:23079656
- Cd19 (CD19 antigen): Cd19<tm1Tft>/Cd19<tm1Tft> PMID:7542548; Cd19<tm1Tft>/Cd19<tm1Tft> PMID:11509585
- Cd22 (CD22 antigen): Cd22<tm2Tft>/Cd22<tm2Tft> PMID:15378059; Cd22<tm3Tft>/Cd22<tm3Tft> PMID:15378059; Cd22<tm2Tft>/Cd22<tm2Tft> PMID:24344237
- Cd59a (CD59a antigen): Cd59a<tm1Bpm>/Cd59a<tm1Bpm> PMID:17296227
- Cd6 (CD6 antigen): Cd6<tm1Linf>/Cd6<tm1Linf> PMID:27909060
- Cd74 (CD74 antigen (invariant polypeptide of major histocompatibility complex, class II antigen-associated)): Cd74<tm1Eae>/Cd74<tm1Eae> PMID:16484589
- Cd79a (CD79A antigen (immunoglobulin-associated alpha)): Cd79a<tm6Cgn>/Cd79a<tm6Cgn> PMID:16860757
- Cd79b (CD79B antigen): Cd79b<tm3Mnz>/Cd79b<tm3Mnz> PMID:15024049
- Cd80 (CD80 antigen): Cd80<tm1Shr>/Cd80<tm1Shr> PMID:7694362
- Cd81 (CD81 antigen): Cd81<tm1Tmiy>/Cd81<tm1Tmiy> PMID:9250665
- Clec4d (C-type lectin domain family 4, member d): Clec4d<tm1.1Cfg>/Clec4d<tm1.1Cfg> PMID:23118208
- Dapp1 (dual adaptor for phosphotyrosine and 3-phosphoinositides 1): Dapp1<tm1Mnz>/Dapp1<tm1Mnz> PMID:14563325; Dapp1<Gt(OST111213)Lex>/Dapp1<Gt(OST111213)Lex> PMID:14588241
- Dclre1c (DNA cross-link repair 1C): Dclre1c<tm2Mcow>/Dclre1c<tm2Mcow> PMID:15699179
- Dusp22 (dual specificity phosphatase 22): Dusp22<tm1Tht>/Dusp22<tm1Tht> PMID:24714587
- Ercc1 (excision repair cross-complementing rodent repair deficiency, complementation group 1): Ercc1<tm1Jhjh>/Ercc1<tm1Jhjh> PMID:15280420
- Ets1 (Ets proto-oncogene 1, transcription factor): Ets1<tm1Fwa>/Ets1<tm1Fwa> PMID:15384043
- Fli1 (Fli1 proto-oncogene, ETS transcription factor): Fli1<tm1.1Dkw>/Fli1<tm1.1Dkw> PMID:18641300
- Gimap5 (GTPase, IMAP family member 5): Gimap5<m1Btlr>/Gimap5<m1Btlr> PMID:20190135
- Hrh1 (histamine receptor H1): Hrh1<tm1Wtn>/Hrh1<tm1Wtn> PMID:9989982
- Id3 (inhibitor of DNA binding 3): Id3<tm1Zhu>/Id3<tm1Zhu> PMID:10454544
- Ighm (immunoglobulin heavy constant mu): Ighm<tm3Bgmn>/Ighm<tm3Bgmn> PMID:11717190; Ighm<tm4Bgmn>/Ighm<tm4Bgmn> PMID:11717190; Ighm<tm1.1(IGH-2)Cog>/Ighm<tm1.1(IGH-2)Cog> PMID:20133609
- Ikzf1 (IKAROS family zinc finger 1): Ikzf1<tm1Kast>/Ikzf1<tm1Kast> PMID:11870616
- Il5ra (interleukin 5 receptor, alpha): Il5ra<tm1Ktk>/Il5ra<tm1Ktk> PMID:15128785
- Irak4 (interleukin-1 receptor-associated kinase 4): Irak4<tm1Yeh>/Irak4<tm1Yeh> PMID:11923871; Irak4<tm1Aki>/Irak4<tm1Aki> PMID:17485511; Irak4<tm2Aki>/Irak4<tm2Aki> PMID:17485511
- Irf2 (interferon regulatory factor 2): Irf2<tm1Mak>/Irf2<tm1Mak> PMID:8402903
- Irf4 (interferon regulatory factor 4): Irf4<tm1Mak>/Irf4<tm1Mak> PMID:8999800; Irf4<tm1.1Rdf>/Irf4<tm1.1Rdf> PMID:16767092
- Ly86 (lymphocyte antigen 86): Ly86<tm1Kmiy>/Ly86<tm1Kmiy> PMID:11861286
- Ly96 (lymphocyte antigen 96): Ly96<tm1Kmiy>/Ly96<tm1Kmiy> PMID:12055629
- Lyn (Lyn proto-oncogene, Src family tyrosine kinase): Lyn<tm1Tya>/Lyn<tm1Tya> PMID:7584145
- Mark2 (MAP/microtubule affinity regulating kinase 2): Mark2<tm1Hpw>/Mark2<tm1Hpw> PMID:11287624
- Mavs (mitochondrial antiviral signaling protein): Mavs<tm1Camb>/Mavs<tm1Camb> PMID:22105994
- Mtor (mechanistic target of rapamycin kinase): Mtor<tm1Lgm>/Mtor<tm1Lgm> PMID:21079150
- Myd88 (myeloid differentiation primary response gene 88): Myd88<tm1Aki>/Myd88<tm1Aki> PMID:12447442
- Nfkb1 (nuclear factor of kappa light polypeptide gene enhancer in B cells 1, p105): Nfkb1<tm1Bal>/Nfkb1<tm1Bal> PMID:7834752
- Nfkb2 (nuclear factor of kappa light polypeptide gene enhancer in B cells 2, p49/p100): Nfkb2<tm2Brv>/Nfkb2<tm2Brv> PMID:9432976; Nfkb2<Lym1>/Nfkb2<Lym1> PMID:18025196
- Nfkbia (nuclear factor of kappa light polypeptide gene enhancer in B cells inhibitor, alpha): Nfkbia<tm1.1Smiy>/Nfkbia<tm1.1Smiy> PMID:21333553
- Nfkbid (nuclear factor of kappa light polypeptide gene enhancer in B cells inhibitor, delta): Nfkbid<m1Btlr>/Nfkbid<m1Btlr> PMID:22761313
- Parp14 (poly (ADP-ribose) polymerase family, member 14): Parp14<Gt(OST415485)Lex>/Parp14<Gt(OST415485)Lex> PMID:19147789
- Peli1 (pellino 1): Peli1<tm1Tigm>/Peli1<tm1Tigm> PMID:19734906
- Pgap3 (post-GPI attachment to proteins 3): Pgap3<tm1.1Ymra>/Pgap3<tm1.1Ymra> PMID:23864655
- Pik3ap1 (phosphoinositide-3-kinase adaptor protein 1): Pik3ap1<tm1Kuro>/Pik3ap1<tm1Kuro> PMID:12833156
- Pik3cd (phosphatidylinositol-4,5-bisphosphate 3-kinase catalytic subunit delta): Pik3cd<tm1Jni>/Pik3cd<tm1Jni> PMID:12446777; Pik3cd<tm1Tnr>/Pik3cd<tm1Tnr> PMID:12235209
- Pik3r1 (phosphoinositide-3-kinase regulatory subunit 1): Pik3r1<tm1Dfr>/Pik3r1<tm1Dfr> PMID:9888855; Pik3r1<tm1Tka>/Pik3r1<tm1Tka> PMID:16114097
- Plcg2 (phospholipase C, gamma 2): Plcg2<tm1Jni>/Plcg2<tm1Jni> PMID:12446777
- Pnp (purine-nucleoside phosphorylase): Pnp<bata>/Pnp<bata>
- Pou2af1 (POU domain, class 2, associating factor 1): Pou2af1<tm1Rgr>/Pou2af1<tm1Rgr> PMID:8849728
- Ppm1d (protein phosphatase 1D magnesium-dependent, delta isoform): Ppm1d<tm1Lad>/Ppm1d<tm1Lad> PMID:11809801
- Prkcb (protein kinase C, beta): Prkcb<tm1Tara>/Prkcb<tm1Tara> PMID:8670417; Prkcb<tilc>/Prkcb<tilc> PMID:23552399
- Prkdc (protein kinase, DNA activated, catalytic polypeptide): Prkdc<scid>/Prkdc<scid> PMID:6823332
- Ptprc (protein tyrosine phosphatase receptor type C): Ptprc<tm1Mak>/Ptprc<tm1Mak> PMID:8334701
- Ptprcap (protein tyrosine phosphatase receptor type C polypeptide-associated protein): Ptprcap<tm1Tkda>/Ptprcap<tm1Tkda> PMID:9607926
- Rel (Rel proto-oncogene, NFKB subunit): Rel<tm1Grd>/Rel<tm1Grd> PMID:7649478; Rel<tm1Hcl>/Rel<tm1Hcl> PMID:9862367; Rel<tm1Grd>/Rel<+> PMID:7649478
- Rela (Rela proto-oncogene, NFKB subunit): Rela<tm1Yuo>/Rela<tm1Yuo> PMID:9120401
- Relb (Relb proto-oncogene, NFKB subunit): Relb<tm1Brv>/Relb<tm1Brv> PMID:9164938
- Rragc (Ras-related GTP binding C): Rragc<em1Efe>/Rragc<+> PMID:34260908
- Rras2 (RAS oncogene related 2): Rras2<Gt(OST361011)Lex>/Rras2<Gt(OST361011)Lex> PMID:19561613
- Sema4d (sema domain, immunoglobulin domain (Ig), transmembrane domain (TM) and short cytoplasmic domain, (semaphorin) 4D): Sema4d<tm1Kik>/Sema4d<tm1Kik> PMID:11114376
- Sh3bp2 (SH3-domain binding protein 2): Sh3bp2<tm1Rtpl>/Sh3bp2<tm1Rtpl> PMID:17283041; Sh3bp2<tm1Geha>/Sh3bp2<tm1Geha> PMID:16809760
- Skap2 (src family associated phosphoprotein 2): Skap2<Gt(VICTR20)21Lex>/Skap2<Gt(VICTR20)21Lex> PMID:16135797
- Smad7 (SMAD family member 7): Smad7<tm1Rheu>/Smad7<tm1Rheu> PMID:16709837
- Spib (Spi-B transcription factor (Spi-1/PU.1 related)): Spib<tm1Mcs>/Spib<tm1Mcs> PMID:10229183; Spib<tm1Mcs>/Spib<tm1Mcs> PMID:9384589
- Sppl2a (signal peptide peptidase like 2A): Sppl2a<chompB>/Sppl2a<chompB> PMID:23267013
- Stat6 (signal transducer and activator of transcription 6): Stat6<tm1Aki>/Stat6<tm1Aki> PMID:8602263
- Tent5c (terminal nucleotidyltransferase 5C): Tent5c<em1Adki>/Tent5c<em1Adki> PMID:28931820
- Terc (telomerase RNA component): Terc<tm1Rdp>/Terc<tm1Rdp> PMID:10654945
- Tirap (toll-interleukin 1 receptor (TIR) domain-containing adaptor protein): Tirap<tm1Medz>/Tirap<tm1Medz> PMID:12447442
- Tlr4 (toll-like receptor 4): Tlr4<tm1Aki>/Tlr4<tm1Aki> PMID:10549626
- Tlr7 (toll-like receptor 7): Tlr7<em2Anu>/Y PMID:35477763
- Tlr9 (toll-like receptor 9): Tlr9<m3Btlr>/Tlr9<m3Btlr>; Tlr9<m4Btlr>/Tlr9<+>
- Tnfrsf13c (tumor necrosis factor receptor superfamily, member 13c): Tnfrsf13c<Bcmd1>/Tnfrsf13c<Bcmd1> PMID:17073941
- Traf6 (TNF receptor-associated factor 6): Traf6<tm1Mak>/Traf6<tm1Mak> PMID:10215628
- Ube2n (ubiquitin-conjugating enzyme E2N): Ube2n<Gt(OST374154)Lex>/Ube2n<+> PMID:17404240
- Unc93b1 (unc-93 homolog B1, TLR signaling regulator): Unc93b1<tm1.1Kmiy>/Unc93b1<tm1.1Kmiy> PMID:21683627
- Vav1 (vav guanine nucleotide exchange factor 1): Vav1<tm2Bbd>/Vav1<tm2Bbd> PMID:10384109
- Vav2 (vav guanine nucleotide exchange factor 2): Vav2<tm1Kdf>/Vav2<tm1Kdf> PMID:11376343; Vav2<tm1Tnr>/Vav2<tm1Tnr> PMID:11376342
- Zeb1 (zinc finger E-box binding homeobox 1): Zeb1<m1Btlr>/Zeb1<m1Btlr> PMID:22761313
- Zfp574 (zinc finger protein 574): Zfp574<em1Btlr>/Zfp574<em1Btlr> PMID:39047044
- Zfyve16 (zinc finger, FYVE domain containing 16): Zfyve16<tm2a(KOMP)Wtsi>/Zfyve16<tm2a(KOMP)Wtsi> PMID:29247407

Phenotype: decreased B cell proliferation
absent or reduced expansion rate of the B cell population by cell division in response to stimuli
Identifier: MP:0005093
Synonyms: B cell hypoproliferation; B lymphocyte hypoproliferation; decreased B lymphocyte proliferation; defective B cell proliferation; defective B-cell proliferation; reduced B cell proliferation
Parent terms: is a decreased cell proliferation; is a abnormal B cell proliferation
